# molybdenum cofactor biosynthetic pathway

Organism: Homo sapiens
Source: Rat Genome Database Pathway Ontology annotations
Evidence codes: TAS traceable author statement

Molybdenum cofactor is a complex between molybdopterin and an oxide of molybdenum and is required for the activity of several enzymes.

Genes annotated directly (4):
- MOCS3 (molybdenum cofactor synthesis 3): TAS PMID:16784786
- GPHN (gephyrin): TAS PMID:16784786
- MOCS2 (molybdenum cofactor synthesis 2): TAS PMID:16784786
- MOCS1 (molybdenum cofactor synthesis 1): TAS PMID:16784786

Identifier: PW:0000427
Parent terms: is a metabolic pathway of cofactors, vitamins, nutrients
